MAPK13
Homo sapiens, Enrichr library KEA 2015

Set type: substrates of a kinase
Resource: http://amp.pharm.mssm.edu/Enrichr

Genes (12):
EEF2K, PRKD1, MARCKS, STMN1, BRWD1, SFSWAP, CAMK2G, MAPT, ZBTB21, CACNA1E, PPP6R2, CCND3
